Gene list: Immunodeficiency with factor I anomaly ORPHA:200418
Species: Homo sapiens
Database: Enrichr library Orphanet Augmented 2021
Set type: genes associated with a disease
Resource: http://www.orphadata.org/

Genes (101):
ECM2, IGFBP7, NR1H4, PLSCR4, SPARCL1, APOC3, TLR3, SERPINA3, TGM2, C1S, NNMT, PLPP3, PALMD, CFH, SLCO2B1, CFB, C3, LAMA4, ADH1A, SELENOP, ACSM5, C1R, C1QTNF5, EPAS1, SERPINA5,
F11, FMOD, C8A, BGN, C7, ITGA1, CLEC14A, FGG, LUM, DEPP1, FMO3, POSTN, TCIM, ADGRL4, RARRES1, MGP, RARRES2, TSPAN8, CCL14, PTPRB, SEC16B, C4B, OSMR, UGT2B7, IL33,
ADH1B, ROBO4, SORBS2, GIPC2, PROS1, AGT, BHMT2, WWTR1, CCL21, ADH1C, C2, ANGPTL1, A2M, SMLR1, RGN, UBD, CDH5, AADAC, RHOJ, HABP2, RBP4, CX3CL1, FGA, PCK1, TMEM37,
ADGRF5, DCN, SYNPO, SAA4, SRPX2, TM4SF1, SERPINA4, CP, VCAM1, MAOB, PON3, TNS2, SLC2A2, FAM114A1, ALDOB, C4A, APOB, ABCA8, FMO2, RASSF9, IL1R1, C6, RNASE4, CFI, ACOX2,
SERPINA7
